New Variant Creutzfeldt-Jakob Disease
Homo sapiens, DisGeNET, curated associations

UMLS: C0376329
Class: Disease or Syndrome

Associated genes (13):
- PRNP (prion protein (Kanno blood group)): score 0.60; CTD, ORPHANET; 3 papers
- ALDH1A1 (aldehyde dehydrogenase 1 family member A1): score 0.30; CTD; 1 papers
- HLA-DQB1 (major histocompatibility complex, class II, DQ beta 1): score 0.30; CTD; 0 papers
- KLRC2 (killer cell lectin like receptor C2): score 0.30; CTD; 1 papers
- TUBB2A (tubulin beta 2A class IIa): score 0.30; CTD; 1 papers
- H4C4 (H4 clustered histone 4): score 0.30; CTD; 1 papers
- ATF6 (activating transcription factor 6): score 0.30; CTD; 1 papers
- SRD5A3 (steroid 5 alpha-reductase 3): score 0.30; CTD; 1 papers
- CPED1 (cadherin like and PC-esterase domain containing 1): score 0.30; CTD; 1 papers
- MSL3B (MSL complex subunit 3B): score 0.30; CTD; 1 papers
- KRT73 (keratin 73): score 0.30; CTD; 1 papers
- SNORA16B (small nucleolar RNA, H/ACA box 16B): score 0.30; CTD; 1 papers
- SNORD3A (small nucleolar RNA, C/D box 3A): score 0.30; CTD; 1 papers
